# RPS6KC1

Organism: Homo sapiens
Source: miEAA, miRTarBase mature

microRNAs (1):
- hsa-miR-26b-5p
